Gene list: NUCLEAR LUMEN
Species: Homo sapiens
Database: Enrichr library COMPARTMENTS Curated 2025
Set type: proteins located in a subcellular compartment
Resource: https://compartments.jensenlab.org/Search

Genes (1000):
JMY, ELAVL1, NEK1, RBM45, HOXD4, LIMD1, NOC2L, CAMK2B, ONECUT2, BATF, ZNF22, HIRA, CCT4, PATZ1, ETHE1, U2AF2, CHEK2, ZBTB16, IRF3, UIMC1, SRI, ALKBH3, TRAIP, PPARG, NRBF2,
CDCA5, RFC4, STAT6, RIOK2, TRA2A, PSME3, USP42, TEP1, FMR1, RNASEH2A, AIRE, CHP2, POLR1A, NANOS1, ABCF1, PRDM14, MAGEA2B, MED13L, PPHLN1, POLE4, PCNP, RPUSD4, TP53BP1, UBP1, MSH3,
DTNA, TRIM65, PDS5A, BUB1, CD2BP2, CWC25, NR2F6, PLRG1, POLR2E, ZNF451, PRDM16, POLR2M, CDKL1, RNF7, IL7R, NSUN2, S100A1, SUPT5H, NAA11, SMUG1, F8A3, SNAPC4, CSTB, NARS2, DAGLB,
HERC4, EPN3, MYCN, FCHO1, CXADR, DNMT3A, EN2, USP12, KHDRBS2, NIN, TGFB1I1, CEBPB, ARMC12, RYBP, EVX1, ISG20, LNPK, OSBP, PDCD6, IL37, PDK2, TFPT, ERCC3, PCF11, CYTIP,
PPP4C, GET4, PTK6, HSPB8, KLF1, UQCC2, ZNF174, ZNF480, PHC3, ERBB2, UPF3B, HIRIP3, HINFP, CMTM8, ADH1B, MED27, ING3, KAT6A, HSFY1, VPS25, RRAGA, NR6A1, FAM193B, IKBIP, STK17B,
ATP6V1A, THUMPD1, SAP30L, EIF4E, CPEB1, GPC1, PRKAG2, VIRMA, MCOLN1, DDB1, NKRF, LSM11, COPS6, CTDSP1, SPIDR, NT5C3A, BLVRB, POLG2, RBMY1E, ABCB4, DCK, ITPKC, NPM1, PCDH1, ATF7,
TFDP2, DUSP2, RANBP2, RFX5, PRORP, RUNX1, TMEM92, GRHL3, THOC7, PDXK, ANAPC16, NAB2, TAF1B, PPP1CC, PRDM15, MXD1, MRM2, ZBTB4, USP24, CEP131, NUP107, OARD1, DUSP11, MASP1, POLD3,
MECOM, KAT6B, GPN1, SOX7, NSD2, CIAO2A, IL17RD, EME1, ETS1, ZNF547, LYL1, SDHA, NIPBL, QRICH1, RNF20, POM121, ABI2, PPIB, RBM48, ARHGAP15, S100B, TOP2B, ZFP69B, VPS51, UCHL1,
CCDC8, SERGEF, RPS23, WRN, POLGARF, TFEC, HDAC4, INPPL1, BARX2, SPARC, SF3B3, PAX8, PML, IWS1, IBTK, DGCR8, NCBP3, IRF8, BRD9, SCN1A, LRCH4, STAM2, SLX4, ANKLE1, NUDT16,
FOXL2NB, ATMIN, TRPS1, ANKRD2, SRSF10, MBTD1, GATAD1, SENP2, DUSP16, METTL14, NELFCD, MCM3AP, TPX2, FBXW7, SGMS2, SPPL2B, LLPH, UBXN1, DCUN1D1, SLC19A1, DNAJC21, RNF34, NXF3, PKP1, MGMT,
MYO10, CRCP, NEIL2, TRIM11, CAVIN2, USP17L28, MRPL58, MSX1, SAP30, PPM1D, NEK11, HERC6, TIMM44, CALM3, WDR12, CLK3, REL, PHAX, UTP14A, ABCB6, FAM32A, SMAGP, PLSCR2, WWTR1, LEO1,
NUDT22, PLK1, GEMIN6, ESCO1, ODAM, PTHLH, USP17L30, POLR3E, IL4R, CLPX, GFI1, AGPAT5, FOXA3, UQCRC2, MED15, RBMY1B, LRRC45, GRK5, SMYD3, CHRAC1, NUP35, TUT1, SHLD2, EEF1AKMT3, MED20,
CENPS-CORT, TPRN, STAU2, MAEA, NPAT, CDK6, SLU7, STAT5B, UBXN7, PARPBP, TMEM192, CENPN, FBXO3, MAFF, BIRC3, DAXX, GTF2A2, RPS27A, ARL14EP, CCNT2, HNRNPH3, SRRM2, COPS3, GRPEL1, SPOP,
NOP58, GIT2, TEX12, LARS1, PRR14, EPPK1, NUDT21, HNMT, ZNF346, BANP, E4F1, AKT1S1, NAV2, CENPU, TADA2B, DCAF13, SYCP3, TAL1, USP15, SMAD6, PPRC1, USP17L27, HNRNPUL2, HIF1AN, TAF6L,
CCKAR, PTPDC1, USP17L26, GCC2, FEV, EMG1, PMM2, POLD1, NXF2B, VCX, SDCBP2, ARMC8, RXRA, RPL34, SMAD5, ANKRD10, DHX38, METTL21A, CBX4, ARPC2, GGA1, EPHA6, FEM1B, PRDM9, PELP1,
DERPC, CREBRF, ZNF281, CDT1, MEF2D, POU4F2, ABCB8, NACC1, CPSF2, SNRNP25, TAF10, PPM1B, JAZF1, RAD18, UBE2S, RNF187, NOL10, ZCCHC4, CSF1R, GLE1, ITGB6, CCT8, FOSL2, COMMD1, AURKAIP1,
TSR1, TEAD2, TXK, MPLKIP, DCPS, PPP6R3, SOD1, PMEPA1, RBMY1D, PYGO1, UBE2L6, PPP1R9B, CDK2, ASPSCR1, PHLDA1, TTI2, COPE, GATA6, GPRC5B, STAG3, ENDOV, CCAR1, COPS4, CDK1, MAGEA2,
UHMK1, SOX17, ZRANB3, PHB1, NAA15, ACOD1, SETMAR, ARID3B, CWC15, MED9, SNF8, SLF1, TINF2, PRKRIP1, MFAP1, GON7, FAM20B, GEMIN2, NDUFA13, PPIL3, DST, CRY2, NRDE2, CUL3, SLFN11,
ZIC1, SMAD1, NOB1, KMT2D, RPS8, SDE2, POLR2D, ZDHHC5, METTL3, LOXL2, POU5F1B, SPRED1, CDH6, ANKRD11, BTAF1, MRPL10, TADA3, FABP1, XRCC4, BNIP2, CLIC4, MBD4, SINHCAF, USH1G, GJA1,
TBCA, NDUFS3, ADRM1, PPARGC1A, WDFY3, SNRNP40, DCANP1, CAMKK1, KLF11, TRIM8, CXXC5, DSCC1, ATP8A2, S100P, GCAT, ZHX1, PKNOX2, PRAC1, MRPL36, ZCRB1, MED7, HRNR, UBB, PTPN4, CCDC174,
MACROH2A1, CHMP1A, MDM2, MRPL37, VRK3, CEP164, POLR2G, PCLAF, DYRK1B, HDAC3, PARP4, MYC, ELP5, HNRNPA3, CBFA2T3, RAD21, XPC, SYNPO2, SIM2, RB1, RBMY1F, EIF2D, WAPL, EHBP1, AKAP8,
IFFO1, PPID, MED30, SLC9A1, JADE2, POGZ, SNRPF, CREB3L4, GRB2, CCDC110, CAND1, RPTOR, CLIC3, RORB, TCF7L1, DCTN5, NOTCH3, A1CF, PANO1, ADH7, IRS1, SIMC1, PSMA5, CBR3, CHST2,
CASC3, ERCC8, PRC1, FRMD7, HTATSF1, U2AF1L4, USP13, SRSF1, NUP93, KLHL41, ELOC, PIWIL4, SPTBN4, OTP, ZPR1, EID2, CHFR, UPF1, OLFM2, PDHA2, CBX2, THOC3, H2BC14, ATOH8, KIF2B,
HOXC10, ATXN2L, SGO1, COMMD9, SRSF2, PTPRA, IGF2BP1, USP17L25, ZMYM2, DDX27, NEIL3, ARID3A, PRKCI, ALAS1, HPGD, HAT1, PIK3C2A, RFXANK, HLCS, FOXI1, CSTA, CPSF4, BIRC5, FNBP4, RPS29,
TRIM16, PDE9A, WASHC2A, HIKESHI, MAP4K5, ASF1B, TP53INP2, ALYREF, HADH, HOXA10, HSF2BP, EPB41L5, TRIM68, CAPN3, H2BC11, IL16, DNAJC8, ATXN7, EHMT2, ANKRD7, MAD2L1, HSFY2, PNMA1, PPP1CB, KYNU,
POLA2, CCNO, PCBP1, MBD1, USP43, CENPV, MLLT10, NUPR1, USP26, SEC14L2, SNIP1, TRMT112, ABHD14B, NSMCE2, BPTF, CCDC12, KLF6, PWWP2B, NOL8, SHLD3, LRWD1, THAP11, FMN2, MTIF2, FAHD1,
PRKAB1, ZNF207, PPIH, SPRTN, WDR70, DCAF16, LGR5, KIT, DPH3, ERI1, XPO5, PPP1R16B, UTP25, ELAC1, LYRM1, PNO1, POP7, KAT2B, SRY, SMCHD1, STRN3, RBM27, ECT2, FAF1, ANP32E,
NR4A1, FANCA, UBTF, PCBD1, CPEB3, USP36, NEUROD1, AK8, SIRT3, SAE1, SOX30, PIAS3, NOM1, BRCA1, RAD51B, DGKE, LRIG1, PPP2R3B, BRD2, XPO6, CLEC3B, COG7, KMT5B, MATR3, PUM3,
TRIP12, IL15, NR1H3, NVL, DCP2, ECSIT, AFF2, USO1, MDFIC, RPS9, TDG, AATF, RIOX1, FAM76B, RNF208, SUB1, FRK, UTP15, GMEB1, CYTH3, SMARCD1, RPL11, ANLN, GID8, THRSP,
AQP3, GGPS1, CAMK4, LARP7, CENPH, ZNF45, HPGDS, RAG2, CDCA7, CALCOCO2, MRNIP, DTX3L, ARID5B, TARBP2, POLR2J, TATDN2, GMEB2, PACSIN2, STAP1, CDKL2, MIS18A, H2BC5, NONO, FANCM, EEF1A1,
TNFRSF8, CEMIP, PLEKHH2, SEC14L1, FNDC1, RUVBL2, DDX49, GDNF, MCL1, CASP6, RLBP1, MAPKAP1, USP17L29, TLX3, PURB, SH3BGRL3, NCOR1, UAP1, FOS, FBXO7, PRDX3, SETDB1, SMARCA5, DAG1, ZNF473,
COPS9, LUC7L3, GEMIN7, MIDEAS, TP53, ZBTB20, ACOT12, UBE2B, WIPI2, GSTT2B, PDHB, DPEP1, HOXC9, BRPF3, VPS54, DENND2C, KLHDC2, OGG1, HDGFL3, POLK, PHB2, COPS2, NOP2, LEF1, SMOX,
BRD4, MCUB, LSG1, CASP8AP2, ORC5, SCAF4, L3MBTL1, POLR3K, TRIP11, SETD9, RUBCN, GCH1, SNRNP70, SYNE2, KLHL20, ZNF703, USP49, ZRSR2, DUSP6, PLK4, TBXT, FAM107A, TSEN2, MED21, METTL17,
TERF1, COG5, FANCC, AKR1B1, RPS3, ZNF655, ZNF256, NLRP5, RPS2, RRAD, H2BC17, NIFK, PSMD3, DBF4, DEAF1, APLF, METTL18, COPRS, NOX4, MBNL1, GEMIN5, CTBP1, ZBTB21, ZNF672, HOXB13,
HABP4, TP63, PSKH1, SDHAF2, CWF19L2, MED11, JAK2, RNF169, NOL3, MUS81, GRIK5, CRTC3, HSPB3, KDM1B, PDCL3, ATM, NUF2, EPAS1, PRELID1, TCERG1, FANCD2, ETAA1, ERGIC1, IRF2BP1, ESCO2,
PRPF6, THOC5, TERF2IP, SLC28A1, EIF3E, SH3D19, ETV6, SNRPD2, FASTKD3, SSU72, NUTF2, MNMIP1, FEN1, CSNK1A1, TBL1Y, RNF126, HOXD13, MIXL1, RSAD2, PMS2, UBLCP1, NPIPB5, GTF3C3, RETREG1, S1PR1,
STAT3, ZIC3, NOCT, ATP6V0A1, ABCA6, TAF12, ADD1, SLC2A4RG, LSM3, HEXIM2, CDC25A, MOB1B, CBX8, NUDT9, ABCB1, PRDM5, CPSF6, SF3B4, MYRF, PSMB4, FZR1, PSMB6, AMT, SRF, CAPRIN2,
METTL22, URB1, MED8, ATAD2, CCNDBP1, ZDHHC19, STOX1, MAPK8, ETV5, RPL23, YAP1, ARNT2, PABIR1, SOX6, SCNN1G, PA2G4, SH3BP5, TICRR, DDX18, ZFC3H1, EGLN2, RMND5A, ANAPC10, OSBPL11, FABP5,
THRA, MED26, NUP98, ORC4, ICE1, TXNL4B, ASH1L, RAB5A, CDK2AP2, NRG1, RPS11, TNRC6A, PIH1D1, SPHK2, USP17L24, BMAL2, U2AF1, CTSK, TSPAN5, HINT1, TXNL4A, CCR2, CDK5, NFATC3, UBE2E1,
SMARCA2, LIN37, TRIM69, PEX2, USPL1, AKNA, MRPL13, WDR48, CAMTA1, PRCC, ARID4B, MGLL, PTPN23, HMGB2, SERPINB13, KPNB1, NCOA5, GTF2H1, SH3RF2, NUP205, MTA2, KLF15, SEC13, ARTN, RAG1
